Staphylococcus aureus: curated Gene Ontology annotations
Source: UniProt-GOA
Evidence codes: EXP inferred from experiment; IDA direct assay; IMP mutant phenotype; IPI physical interaction; ISS sequence or structural similarity

autolysis (biological process, GO:0001896)
- fmtA (Teichoic acid D-alanine hydrolase): involved in, IDA PMID:22564846

cell-abiotic substrate adhesion (biological process, GO:0036164)
- bap (Gram-positive cocci surface proteins LPxTG domain-containing protein): involved in, IMP PMID:11292810

cell-cell adhesion (biological process, GO:0098609)
- bap: involved in, IMP PMID:11292810

peptidoglycan catabolic process (biological process, GO:0009253)
- isaA (Probable transglycosylase IsaA): involved in, ISS

positive regulation of single-species biofilm formation (biological process, GO:1900192)
- fmtA: involved in, IDA PMID:22564846

proteolysis (biological process, GO:0006508)
- srtA (Class A sortase SrtA): involved in, IMP PMID:15117963; involved in, IMP PMID:11371637

regulation of gene expression (biological process, GO:0010468)
- blaI (Penicillinase repressor): involved in, IDA PMID:8517704

response to antibiotic (biological process, GO:0046677)
- ant (Spectinomycin 9-adenylyltransferase): involved in, IMP PMID:2993813

response to iron ion (biological process, GO:0010039)
- gapA (Glyceraldehyde-3-phosphate dehydrogenase): involved in, IDA PMID:10024547

single-species submerged biofilm formation (biological process, GO:0090609)
- bap: involved in, IMP PMID:11292810
- sarA (Transcriptional regulator SarA): involved in, IMP PMID:12819120

symbiont-mediated disruption of host cell-cell adhesion (biological process, GO:0141023)
- eta (Exfoliative toxin A): involved in, EXP PMID:11982763; involved in, EXP PMID:16102958

symbiont-mediated evasion of recognition by host antimicrobial peptide (biological process, GO:0141179)
- dltB (Teichoic acid D-alanyltransferase): involved in, EXP PMID:12134257

Gram-positive-bacterium-type cell wall (cellular component, GO:0009275)
- gapA: is active in, IDA PMID:10024547

cell surface (cellular component, GO:0009986)
- eno (Enolase): located in, EXP PMID:15158195

cytoplasm (cellular component, GO:0005737)
- eno: located in, EXP PMID:15158195
- arsC (Arsenate reductase): located in, EXP PMID:1409657
- glnA (Glutamine synthetase): located in, ISS
- dnaN (Beta sliding clamp): located in, ISS

extracellular region (cellular component, GO:0005576)
- sl11 (Superantigen-like protein 11): located in, ISS
- eno: located in, EXP PMID:15158195
- fib (Fibrinogen-binding protein): located in, EXP PMID:7934883
- sspP (Staphopain A): located in, EXP PMID:22850671
- selX (Enterotoxin-like toxin X): located in, ISS
- nuc (Thermonuclease): located in, EXP PMID:893427
- tst (Toxic shock syndrome toxin-1): located in, EXP PMID:6226876
- hly (Alpha-hemolysin): located in, EXP PMID:8943190
- ptpA (Low molecular weight protein-tyrosine-phosphatase PtpA): located in, ISS

membrane (cellular component, GO:0016020)
- sasC (Surface antigen SasC): part of, IMP PMID:19851500

peptidoglycan-based cell wall (cellular component, GO:0009274)
- cna (Collagen adhesin): part of, IDA PMID:15181582

plasma membrane (cellular component, GO:0005886)
- cadA (Cadmium-transporting ATPase): located in, ISS; located in, EXP PMID:1530844
- blaR1 (Regulatory protein BlaR1): located in, ISS
- lacE (PTS system lactose-specific EIICB component): located in, EXP PMID:11947593; located in, EXP PMID:7737179; located in, EXP PMID:5156374
- qacC (Quaternary ammonium compound-resistance protein QacC): located in, EXP PMID:7751293
- kdpA (Potassium-transporting ATPase potassium-binding subunit): located in, ISS

3-oxoacyl-[acyl-carrier-protein] synthase activity (molecular function, GO:0004315)
- fabF (3-oxoacyl-[acyl-carrier-protein] synthase 2): enables, ISS

DNA (cytosine-5-)-methyltransferase activity (molecular function, GO:0003886)
- sau96IM (Type II methyltransferase M.Sau96I): enables, EXP PMID:2204026

MHC class II protein binding (molecular function, GO:0042289)
- entA (Enterotoxin type A): enables, IPI with UniProtKB:P14483 PMID:2159298
- entH (Enterotoxin type H): enables, IPI with UniProtKB:P01911 PMID:21081917

NAD binding (molecular function, GO:0051287)
- gapA: enables, ISS

NAD+ binding (molecular function, GO:0070403)
- gapA: enables, IDA PMID:10024547

P-type cadmium transporter activity (molecular function, GO:0008551)
- cadA: enables, ISS; enables, EXP PMID:1530844

S-methyl-5-thioadenosine phosphorylase activity (molecular function, GO:0017061)
- pgeF (Peptidoglycan editing factor PgeF): enables, ISS

T cell receptor binding (molecular function, GO:0042608)
- entH: enables, IPI with UniProtKB:A0A087WT01 PMID:21081917

adenosine deaminase activity (molecular function, GO:0004000)
- pgeF: enables, ISS

aminoglycoside 3''-adenylyltransferase activity (molecular function, GO:0009012)
- ant: NOT enables, IDA PMID:29871922

arsenate reductase (thioredoxin) activity (molecular function, GO:0030612)
- arsC: enables, EXP PMID:1409657; enables, EXP PMID:12072565; enables, EXP PMID:16797027

calcium ion binding (molecular function, GO:0005509)
- srtA: enables, IMP PMID:15117963; enables, IMP PMID:11371637

calcium-dependent cysteine-type endopeptidase activity (molecular function, GO:0004198)
- srtA: enables, IMP PMID:15117963; enables, IMP PMID:11371637

cytidylate cyclase activity (molecular function, GO:0047805)
- pycC (Cytidylate cyclase): enables, EXP PMID:34644530

dihydropteroate synthase activity (molecular function, GO:0004156)
- folP (Dihydropteroate synthase): enables, EXP PMID:9149138

glyceraldehyde-3-phosphate dehydrogenase (NAD+) (phosphorylating) activity (molecular function, GO:0004365)
- gapA: enables, ISS; enables, IDA PMID:10024547

identical protein binding (molecular function, GO:0042802)
- mccB (Cystathionine gamma-synthase): enables, IPI with UniProtKB:X5E0F1 PMID:34112687
- gapA: enables, IPI with UniProtKB:P0A038 PMID:10024547
- EQ90_14515 (SCCmec staphylococcal cassette region, isolate CMFT454): enables, IPI with UniProtKB:Q0WXP6 PMID:27571176
- hly: enables, IPI with UniProtKB:P09616 PMID:20400691; enables, IPI with UniProtKB:P09616 PMID:8943190
- rzcA (HTH arsR-type domain-containing protein): enables, IPI with UniProtKB:O85142 PMID:19822742

lysine-tRNA ligase activity (molecular function, GO:0004824)
- lysS (Lysine--tRNA ligase): enables, EXP PMID:12069408

magnesium ion binding (molecular function, GO:0000287)
- srtA: enables, IMP PMID:11371637

manganese ion binding (molecular function, GO:0030145)
- srtA: enables, IMP PMID:11371637

mercury (II) reductase (NADP+) activity (molecular function, GO:0016152)
- merA (Mercuric reductase): enables, ISS

peptide binding (molecular function, GO:0042277)
- srtA: enables, IMP PMID:15117963

peptidyl-tRNA hydrolase activity (molecular function, GO:0004045)
- pth (Peptidyl-tRNA hydrolase): enables, EXP PMID:11812233; enables, EXP PMID:12069408

phosphoenolpyruvate-protein phosphotransferase activity (molecular function, GO:0008965)
- ptsI (Phosphoenolpyruvate-protein phosphotransferase): enables, ISS

phosphopyruvate hydratase activity (molecular function, GO:0004634)
- eno: enables, EXP PMID:26627653

proline:sodium symporter activity (molecular function, GO:0005298)
- putP (Sodium/proline symporter): enables, ISS

protease binding (molecular function, GO:0002020)
- gapA: enables, IDA PMID:10024547

protein binding (molecular function, GO:0005515)
- far1 (FusB protein): enables, IPI with UniProtKB:Q2G0N1 PMID:22308410
- lukE (Leucotoxin LukE): enables, IPI with UniProtKB:P51681 PMID:23235831
- set3 (Exotoxin 3): enables, IPI with UniProtKB:P14780 PMID:29328525
- entB (Enterotoxin type B): enables, IPI with UniProtKB:P10747-1 PMID:21931534; enables, IPI with UniProtKB:P42081-3 PMID:27708164
- coa (Staphylocoagulase N-terminal subdomain 1 domain-containing protein): enables, IPI with UniProtKB:P00735 PMID:16230338
- fnbB (Gram-positive cocci surface proteins LPxTG domain-containing protein): enables, IPI with UniProtKB:P02751 PMID:20875085; enables, IPI with UniProtKB:P02751 PMID:21569203
- tst: enables, IPI with UniProtKB:P42081-3 PMID:27708164
- entA: enables, IPI with UniProtKB:P14483 PMID:2159298
- Q846V4 (Staphylocoagulase N-terminal subdomain 1 domain-containing protein): enables, IPI with UniProtKB:P00734 PMID:16230339; enables, IPI with UniProtKB:P00734 PMID:16230340
- hly: enables, IPI with UniProtKB:O14672 PMID:20624979

protein histidine kinase activity (molecular function, GO:0004673)
- walK (Sensor protein kinase WalK): enables, EXP PMID:31296851

protein tyrosine phosphatase activity (molecular function, GO:0004725)
- ptpA: enables, EXP PMID:12193638

rRNA methyltransferase activity (molecular function, GO:0008649)
- orfX (Open reading frame X): enables, IMP PMID:23150671

serine-type peptidase activity (molecular function, GO:0008236)
- etb (Exfoliative toxin B): enables, IDA PMID:12880431; enables, IMP PMID:12093888
- eta: enables, IDA PMID:12880431; enables, IMP PMID:12093888

toxin activity (molecular function, GO:0090729)
- entD (Enterotoxin type D): enables, IDA PMID:12682246
- entA: enables, IDA PMID:12682246
- entH: enables, IDA PMID:12682246
- hly: enables, IMP PMID:20624979

transferrin receptor activity (molecular function, GO:0004998)
- gapA: enables, IDA PMID:10024547

type II site-specific deoxyribonuclease activity (molecular function, GO:0009036)
- sau3AIR (Type II restriction enzyme Sau3AI): enables, EXP PMID:2227451
